Organism: Homo sapiens
Source: miEAA, GO Annotations indirect mature

microRNAs (23):
hsa-miR-1343-5p, hsa-miR-512-5p, hsa-miR-4700-5p, hsa-miR-5580-5p, hsa-miR-375-3p, hsa-miR-3150a-3p, hsa-miR-8089, hsa-miR-759, hsa-miR-6763-5p, hsa-miR-6825-5p, hsa-miR-4718, hsa-miR-4667-5p, hsa-miR-5000-5p, hsa-miR-3175, hsa-miR-6504-5p, hsa-miR-320e, hsa-miR-4687-3p, hsa-miR-3064-5p, hsa-miR-7974, hsa-miR-939-5p, hsa-miR-149-5p, hsa-miR-589-3p, hsa-miR-510-5p

microRNA set: rRNA acetylation involved in maturation of SSU-rRNA (GO:1904812)
